Organism: Homo sapiens
Source: Enrichr library Rummagene transcription factors
Set type: gene sets mined from supplementary tables of open-access papers
Resource: https://rummagene.com/

Genes (124):
- ABTB3 (ankyrin repeat and BTB domain containing 3)
- ADAMTS19 (ADAM metallopeptidase with thrombospondin type 1 motif 19)
- ADCYAP1 (adenylate cyclase activating polypeptide 1)
- ALDH1A2 (aldehyde dehydrogenase 1 family member A2)
- ANXA3 (annexin A3)
- ARHGAP12 (Rho GTPase activating protein 12)
- ARID5B (AT-rich interaction domain 5B)
- ARL4C (ARF like GTPase 4C)
- B4GALT6 (beta-1,4-galactosyltransferase 6)
- BCL9 (BCL9 transcription coactivator)
- BICD2 (BICD cargo adaptor 2)
- BNIP3L (BCL2 interacting protein 3 like)
- BTBD3 (BTB domain containing 3)
- C9 (complement C9)
- CAB39L (calcium binding protein 39 like)
- CCR2 (C-C motif chemokine receptor 2)
- CD28 (CD28 molecule)
- CD33 (CD33 molecule)
- CD69 (CD69 molecule)
- CD84 (CD84 molecule)
- CEBPE (CCAAT enhancer binding protein epsilon)
- CELF2 (CUGBP Elav-like family member 2)
- CHCHD2 (coiled-coil-helix-coiled-coil-helix domain containing 2)
- CHCHD2P9 (coiled-coil-helix-coiled-coil-helix domain containing 2 pseudogene 9)
- CHST12 (carbohydrate sulfotransferase 12)
- CMTM1 (CKLF like MARVEL transmembrane domain containing 1)
- CPOX (coproporphyrinogen oxidase)
- CR2 (complement C3d receptor 2)
- CSTA (cystatin A)
- CTDSPL (CTD small phosphatase like)
- CX3CR1 (C-X3-C motif chemokine receptor 1)
- CYP4F3 (cytochrome P450 family 4 subfamily F member 3)
- DPF3 (double PHD fingers 3)
- EARS2 (glutamyl-tRNA synthetase 2, mitochondrial)
- EPAS1 (endothelial PAS domain protein 1)
- EPSTI1 (epithelial stromal interaction 1)
- ETV5 (ETS variant transcription factor 5)
- ETV6 (ETS variant transcription factor 6)
- FLT1 (fms related receptor tyrosine kinase 1)
- FUT8 (fucosyltransferase 8)
- GCNT1 (glucosaminyl (N-acetyl) transferase 1)
- GIMAP4 (GTPase, IMAP family member 4)
- GRB10 (growth factor receptor bound protein 10)
- GZMA (granzyme A)
- H6PD (hexose-6-phosphate dehydrogenase/glucose 1-dehydrogenase)
- HES1 (hes family bHLH transcription factor 1)
- HHIP (hedgehog interacting protein)
- ICOS (inducible T cell costimulator)
- INSIG1 (insulin induced gene 1)
- IQGAP2 (IQ motif containing GTPase activating protein 2)
- ISYNA1 (inositol-3-phosphate synthase 1)
- ITGA4 (integrin subunit alpha 4)
- KSR2 (kinase suppressor of ras 2)
- LYL1 (LYL1 basic helix-loop-helix family member)
- LYSMD2 (LysM domain containing 2)
- MED12L (mediator complex subunit 12L)
- MGAT4A (alpha-1,3-mannosyl-glycoprotein 4-beta-N-acetylglucosaminyltransferase A)
- MIX23 (mitochondrial matrix import factor 23)
- MYB (MYB proto-oncogene, transcription factor)
- MYCN (MYCN proto-oncogene, bHLH transcription factor)
- NDST3 (N-deacetylase and N-sulfotransferase 3)
- NEK7 (NIMA related kinase 7)
- NETO1 (neuropilin and tolloid like 1)
- NKX3-1 (NK3 homeobox 1)
- PAFAH2 (platelet activating factor acetylhydrolase 2)
- PARP11 (poly(ADP-ribose) polymerase family member 11)
- PCDH9 (protocadherin 9)
- PI16 (peptidase inhibitor 16)
- PLCE1 (phospholipase C epsilon 1)
- PLCH1 (phospholipase C eta 1)
- PLCL2 (phospholipase C like 2)
- POLR2D (RNA polymerase II subunit D)
- PPM1H (protein phosphatase, Mg2+/Mn2+ dependent 1H)
- PREX2 (phosphatidylinositol-3,4,5-trisphosphate dependent Rac exchange factor 2)
- PRKCE (protein kinase C epsilon)
- PRKG2 (protein kinase cGMP-dependent 2)
- RAB11FIP1 (RAB11 family interacting protein 1)
- RAD23A (RAD23 nucleotide excision repair protein A)
- REEP5 (receptor accessory protein 5)
- RNF168 (ring finger protein 168)
- SAMSN1 (SAM domain, SH3 domain and nuclear localization signals 1)
- SELL (selectin L)
- SERINC5 (serine incorporator 5)
- SIGLEC6 (sialic acid binding Ig like lectin 6)
- SIPA1L2 (signal induced proliferation associated 1 like 2)
- SLC16A7 (solute carrier family 16 member 7)
- SNTB1 (syntrophin beta 1)
- STAT5A (signal transducer and activator of transcription 5A)
- STK17B (serine/threonine kinase 17b)
- STT3B (STT3 oligosaccharyltransferase complex catalytic subunit B)
- SVOPL (SVOP like)
- SYPL1 (synaptophysin like 1)
- TAL1 (TAL bHLH transcription factor 1, erythroid differentiation factor)
- TCF7 (transcription factor 7)
- TENT5C (terminal nucleotidyltransferase 5C)
- TESPA1 (thymocyte expressed, positive selection associated 1)
- TEX30 (testis expressed 30)
- TGFBR2 (transforming growth factor beta receptor 2)
- TLE4 (TLE family member 4, transcriptional corepressor)
- TM7SF3 (transmembrane 7 superfamily member 3)
- TNFRSF10A (TNF receptor superfamily member 10a)
- TNFRSF10B (TNF receptor superfamily member 10b)
- TNFRSF10C (TNF receptor superfamily member 10c)
- TNFRSF10D (TNF receptor superfamily member 10d)
- TNFSF10 (TNF superfamily member 10)
- TNFSF4 (TNF superfamily member 4)
- TOMM20 (translocase of outer mitochondrial membrane 20)
- TOP1 (DNA topoisomerase I)
- TPO (thyroid peroxidase)
- TRAM1 (translocation associated membrane protein 1)
- TRIB1 (tribbles pseudokinase 1)
- TRPC6 (transient receptor potential cation channel subfamily C member 6)
- TSC22D3 (TSC22 domain family member 3)
- TSHR (thyroid stimulating hormone receptor)
- TSPAN7 (tetraspanin 7)
- TULP4 (TUB like protein 4)
- TYW3 (tRNA-yW synthesizing protein 3 homolog)
- UBE3C (ubiquitin protein ligase E3C)
- YBX3 (Y-box binding protein 3)
- ZBTB16 (zinc finger and BTB domain containing 16)
- ZFP91 (ZFP91 zinc finger protein, atypical E3 ubiquitin ligase)
- ZNF22 (zinc finger protein 22)
- ZNF521 (zinc finger protein 521)
- ZNF652 (zinc finger protein 652)

Gene set: PMC5795782-supp Gad.302646.117 Supplemental Table S3.xlsx-Table S2-Supplemental Table 2 Gene Set Including TAL1 Target Genes Downregulated By TAL1 Knockdown TAL1
Study: PMC5795782
